type 1 parathyroid hormone receptor binding (GO:0031857)
Homo sapiens, miEAA, GO Annotations indirect mature

microRNAs (1):
- hsa-miR-335-5p
